microRNA set: OR8U1
Species: Homo sapiens
Database: miEAA, miRTarBase mature

microRNAs (1):
- hsa-miR-146b-5p
